Variola virus RNA polymerase subunit (gene: E4L)
Homo sapiens, Enrichr library Virus-Host PPI P-HIPSTer 2020

Set type: human proteins that interact, or are predicted to interact, with a virus or viral protein
Resource: http://phipster.org/

Genes (46):
ANTXRL ARHGEF11 ARHGEF4 ARRB2 ATM B2M BAG3 CD8A DAAM1 DIAPH1 ENAH EP300 ESPN ESR1 EVL EZR FASLG FMNL1 FN1 GRB2 HSPA5 ILK LILRB1 LILRB2 MEX3C
NAF1 NOTCH1 NPM1 NPNT PALLD PDE4D PFAS PRSS3 PSMD1 SMAD3 SRC SRPK2 STAT1 STAT3 TP53 TRIB3 TRIM28 VARS1 VCAM1 WASF1 YLPM1
